Organism: Homo sapiens
Source: Enrichr library Rummagene transcription factors
Set type: gene sets mined from supplementary tables of open-access papers
Resource: https://rummagene.com/

Genes (33):
- ACYP1 (acylphosphatase 1)
- AMIGO1 (adhesion molecule with Ig like domain 1)
- AMZ1 (archaelysin family metallopeptidase 1)
- CCNC (cyclin C)
- CLEC2L (C-type lectin domain family 2 member L)
- DNAJA2 (DnaJ heat shock protein family (Hsp40) member A2)
- DYNLL1 (dynein light chain LC8-type 1)
- ERCC8 (ERCC excision repair 8, CSA ubiquitin ligase complex subunit)
- FAM219B (family with sequence similarity 219 member B)
- G6PC3 (glucose-6-phosphatase catalytic subunit 3)
- GRPEL2 (GrpE like 2, mitochondrial)
- GZMK (granzyme K)
- HAUS8 (HAUS augmin like complex subunit 8)
- MBD2 (methyl-CpG binding domain protein 2)
- MBTD1 (mbt domain containing 1)
- MDM4 (MDM4 regulator of p53)
- MED16 (mediator complex subunit 16)
- NSL1 (NSL1 component of MIS12 kinetochore complex)
- OCEL1 (occludin/ELL domain containing 1)
- PBLD (phenazine biosynthesis like protein domain containing)
- PITPNA (phosphatidylinositol transfer protein alpha)
- POLR2E (RNA polymerase II, I and III subunit E)
- PRPF40B (pre-mRNA processing factor 40B)
- RAB3IL1 (RAB3A interacting protein like 1)
- REXO4 (RNA exonuclease 4)
- RPUSD1 (RNA pseudouridine synthase domain containing 1)
- SALL2 (spalt like transcription factor 2)
- SLC29A4 (solute carrier family 29 member 4)
- STAM (signal transducing adaptor molecule)
- TRNAU1AP (tRNA selenocysteine 1 associated protein 1)
- VWA1 (von Willebrand factor A domain containing 1)
- ZBTB7B (zinc finger and BTB domain containing 7B)
- ZYX (zyxin)

Set: PMC10243915-uxad037 Suppl Supplementary Table S1B-Table s3b.pdf-82-MEOX1 MEOX1
Study: PMC10243915
